Organism: Homo sapiens
Source: Enrichr library Jensen COMPARTMENTS
Set type: proteins located in a subcellular compartment
Resource: http://compartments.jensenlab.org/

Genes (14):
- EIF3L (eukaryotic translation initiation factor 3 subunit L)
- EIF3F (eukaryotic translation initiation factor 3 subunit F)
- EIF3I (eukaryotic translation initiation factor 3 subunit I)
- EIF3A (eukaryotic translation initiation factor 3 subunit A)
- EIF3M (eukaryotic translation initiation factor 3 subunit M)
- EIF3B (eukaryotic translation initiation factor 3 subunit B)
- EIF3J (eukaryotic translation initiation factor 3 subunit J)
- EIF3K (eukaryotic translation initiation factor 3 subunit K)
- EIF3G (eukaryotic translation initiation factor 3 subunit G)
- EIF3D (eukaryotic translation initiation factor 3 subunit D)
- DHX29 (DExH-box helicase 29)
- EIF3H (eukaryotic translation initiation factor 3 subunit H)
- EIF3CL (eukaryotic translation initiation factor 3 subunit C like)
- EIF3C (eukaryotic translation initiation factor 3 subunit C)

Set: Eukaryotic 43S preinitiation complex
